Organism: Homo sapiens
Source: miEAA, miRBase Seed family mature

microRNAs (1):
hsa-miR-3194-3p

microRNA set: GCUCUGC
